Organism: Homo sapiens
Source: TISSUES (Jensen lab), knowledge channel; confidence from 1 to 5
Aspect: BrendaTissueOBO

Genes annotated directly (1):
- XPA (XPA, DNA damage recognition and repair factor): confidence 4, UniProtKB-RC

Term: spermatocyte
A cell giving rise to sperm cells; especially: a cell that is derived from a spermatogonium and ultimately gives rise to four haploid spermatids.
Identifier: BTO:0001275
Parent terms: is a germ cell; part of semen
